Organism: Danio rerio
Source: ZFIN single-gene phenotypes, by affected structure or process
Aspect: zebrafish anatomy

Genes whose perturbation gives this phenotype (1):
- hsd17b4 (hydroxysteroid 17-beta dehydrogenase 4): (decreased amount) ck1Tg + MO1-hsd17b4 ZDB-PUB-160812-13

Phenotype: terminal Schwann cell
A neuroglial cell of the peripheral nervous system inside the basal lamina of the neuromuscular junction providing chemical and physical support to the synapse.
Identifier: ZFA:0009298
Synonyms: terminal Schwann cells
Parent terms: is a anatomical entity; is a cell; part of peripheral nervous system
